GO term: neutrophil degranulation
Species: Rattus norvegicus
Database: Gene Ontology annotations
Description: The regulated exocytosis of secretory granules containing preformed mediators such as proteases, lipases, and inflammatory mediators by a neutrophil.
Identifier: GO:0043312
Synonyms: neutrophil granule exocytosis
Parent terms: is a leukocyte degranulation; part of neutrophil activation involved in immune response; part of neutrophil mediated immunity
Aspect: biological process
Evidence codes: IDA direct assay; IEA electronic annotation; ISO sequence orthology

Genes annotated directly (6):
- Stxbp3 (syntaxin binding protein 3): involved in, IEA; ISO
- Stxbp2 (syntaxin binding protein 2): involved in, ISO
- Myo1f (myosin IF): acts upstream of or within, ISO
- Anxa3 (annexin A3): involved in, ISO
- Stx11 (syntaxin 11): acts upstream of or within, ISO
- Vamp7 (vesicle-associated membrane protein 7): involved in, IDA PMID:14993220; ISO

Shown not to apply (3):
- Vamp2 (vesicle-associated membrane protein 2): involved in, ISO
- Vamp8 (vesicle-associated membrane protein 8): involved in, ISO
- Pikfyve (phosphoinositide kinase, FYVE-type zinc finger containing): involved in, ISO
